# Methyl folate

Organism: Homo sapiens
Source: DSigDB
Evidence: text mining of abstracts

Genes named with it (7):
- DHFR (dihydrofolate reductase): PMID 23483428, 22057276, 20308400, 24515751, 24494987, 22023442
- FUBP1 (far upstream element binding protein 1): PMID 22586289, 22586289, 21737328, 20857335, 22371854, 22644798
- MTHFR (methylenetetrahydrofolate reductase): PMID 21769670, 21647531, 22342879, 22693118, 22344247, 23096011
- MTR (5-methyltetrahydrofolate-homocysteine methyltransferase): PMID 23391913, 21689631, 22344247, 23014492, 20808328, 23387078
- PRMT1 (protein arginine methyltransferase 1): PMID 21058067, 23338599, 22554803, 20036773, 20686069, 20686069
- SHMT2 (serine hydroxymethyltransferase 2): PMID 22057276, 22057276, 20518745, 20308400, 22023442
- TNFAIP1 (TNF alpha induced protein 1): PMID 20573790, 20071651, 21593508, 20357042, 21593490, 21115589
